Phenotype: increased IgD level
Species: Mus musculus
Database: Mouse Genome Informatics, Mammalian Phenotype annotations of single-gene genotypes
Description: greater than normal immunoglobulin class D level
Identifier: MP:0002496
Parent terms: is a increased immunoglobulin level; is a abnormal IgD level

Genes whose perturbation gives this phenotype (1):
- Cd79b (CD79B antigen): Cd79b<tm1Gzmn>/Cd79b<tm1Gzmn> PMID:16818674
